# Sezary syndrome

Organism: Homo sapiens
Source: Enrichr library Rare Diseases AutoRIF Gene Lists
Set type: genes associated with a disease
Resource: https://amp.pharm.mssm.edu/geneshot/

Genes (123):
- ADA (adenosine deaminase)
- AHI1 (Abelson helper integration site 1)
- ALK (ALK receptor tyrosine kinase)
- APC (APC regulator of Wnt signaling pathway)
- BAD (BCL2 associated agonist of cell death)
- BAX (BCL2 associated X, apoptosis regulator)
- BCL2 (BCL2 apoptosis regulator)
- BCR (BCR activator of RhoGEF and GTPase)
- BID (BH3 interacting domain death agonist)
- C3 (complement C3)
- CARD11 (caspase recruitment domain family member 11)
- CASP3 (caspase 3)
- CASP8 (caspase 8)
- CCL11 (C-C motif chemokine ligand 11)
- CCL17 (C-C motif chemokine ligand 17)
- CCL21 (C-C motif chemokine ligand 21)
- CCL26 (C-C motif chemokine ligand 26)
- CCL27 (C-C motif chemokine ligand 27)
- CCR10 (C-C motif chemokine receptor 10)
- CCR3 (C-C motif chemokine receptor 3)
- CCR4 (C-C motif chemokine receptor 4)
- CCR7 (C-C motif chemokine receptor 7)
- CD14 (CD14 molecule)
- CD164 (CD164 molecule)
- CD19 (CD19 molecule)
- CD1A (CD1a molecule)
- CD2 (CD2 molecule)
- CD22 (CD22 molecule)
- CD27 (CD27 molecule)
- CD28 (CD28 molecule)
- CD34 (CD34 molecule)
- CD38 (CD38 molecule)
- CD4 (CD4 molecule)
- CD40 (CD40 molecule)
- CD5 (CD5 molecule)
- CD52 (CD52 molecule)
- CD68 (CD68 molecule)
- CD69 (CD69 molecule)
- CD7 (CD7 molecule)
- CD80 (CD80 molecule)
- CD86 (CD86 molecule)
- CDA (cytidine deaminase)
- CDKN1B (cyclin dependent kinase inhibitor 1B)
- CDKN2A (cyclin dependent kinase inhibitor 2A)
- CDKN2B (cyclin dependent kinase inhibitor 2B)
- CTAGE1 (cutaneous T cell lymphoma-associated antigen 1)
- CTLA4 (cytotoxic T-lymphocyte associated protein 4)
- CXCL13 (C-X-C motif chemokine ligand 13)
- CXCR3 (C-X-C motif chemokine receptor 3)
- CXCR4 (C-X-C motif chemokine receptor 4)
- DAP (death associated protein)
- DNMT3A (DNA methyltransferase 3 alpha)
- DPP4 (dipeptidyl peptidase 4)
- EFS (embryonal Fyn-associated substrate)
- EPHA4 (EPH receptor A4)
- FAS (Fas cell surface death receptor)
- FASLG (Fas ligand)
- FCRL3 (Fc receptor like 3)
- FOS (Fos proto-oncogene, AP-1 transcription factor subunit)
- FOXP3 (forkhead box P3)
- GAN (gigaxonin)
- HLA-A (major histocompatibility complex, class I, A)
- ICAM1 (intercellular adhesion molecule 1)
- IFNGR2 (interferon gamma receptor 2)
- IL10 (interleukin 10)
- IL15 (interleukin 15)
- IL17C (interleukin 17C)
- IL2 (interleukin 2)
- IL21 (interleukin 21)
- IL21R (interleukin 21 receptor)
- IL2RA (interleukin 2 receptor subunit alpha)
- IL2RG (interleukin 2 receptor subunit gamma)
- IL31 (interleukin 31)
- IL31RA (interleukin 31 receptor A)
- IL6 (interleukin 6)
- IL7 (interleukin 7)
- ITCH (itchy E3 ubiquitin protein ligase)
- ITGA4 (integrin subunit alpha 4)
- JAK1 (Janus kinase 1)
- JAK3 (Janus kinase 3)
- JUNB (JunB proto-oncogene, AP-1 transcription factor subunit)
- KIR2DL2 (killer cell immunoglobulin like receptor, two Ig domains and long cytoplasmic tail 2)
- KIR3DL2 (killer cell immunoglobulin like receptor, three Ig domains and long cytoplasmic tail 2)
- KIT (KIT proto-oncogene, receptor tyrosine kinase)
- LAT (linker for activation of T cells)
- LCT (lactase)
- LGALS1 (galectin 1)
- LILRB1 (leukocyte immunoglobulin like receptor B1)
- MIF (macrophage migration inhibitory factor)
- MKI67 (marker of proliferation Ki-67)
- MNT (MAX network transcriptional repressor)
- MYB (MYB proto-oncogene, transcription factor)
- MYC (MYC proto-oncogene, bHLH transcription factor)
- NAV3 (neuron navigator 3)
- NCR1 (natural cytotoxicity triggering receptor 1)
- NODAL (nodal growth differentiation factor)
- NOTCH1 (notch receptor 1)
- PCNA (proliferating cell nuclear antigen)
- PDCD1 (programmed cell death 1)
- PLCG1 (phospholipase C gamma 1)
- PLS3 (plastin 3)
- PNP (purine nucleoside phosphorylase)
- PTEN (phosphatase and tensin homolog)
- PTPN6 (protein tyrosine phosphatase non-receptor type 6)
- RB1 (RB transcriptional corepressor 1)
- SATB1 (SATB homeobox 1)
- SCT (secretin)
- STAT3 (signal transducer and activator of transcription 3)
- STAT4 (signal transducer and activator of transcription 4)
- STAT5A (signal transducer and activator of transcription 5A)
- STAT5B (signal transducer and activator of transcription 5B)
- STAT6 (signal transducer and activator of transcription 6)
- SYCP1 (synaptonemal complex protein 1)
- TLE5 (TLE family member 5, transcriptional modulator)
- TLR2 (toll like receptor 2)
- TLR7 (toll like receptor 7)
- TLR8 (toll like receptor 8)
- TLR9 (toll like receptor 9)
- TNF (tumor necrosis factor)
- TOX (thymocyte selection associated high mobility group box)
- TP53 (tumor protein p53)
- TWIST1 (twist family bHLH transcription factor 1)
- UCHL1 (ubiquitin C-terminal hydrolase L1)
